Organism: Rattus norvegicus
Source: SMPDB, Enrichment Map gene sets
Note: members projected from human orthologs

Genes (27):
- Slc6a2 (solute carrier family 6 member 2)
- Atp1b2 (ATPase Na+/K+ transporting subunit beta 2)
- Scn10a (sodium voltage-gated channel alpha subunit 10)
- Slc6a4 (solute carrier family 6 member 4)
- Cacnb1 (calcium voltage-gated channel auxiliary subunit beta 1)
- Cacna1a (calcium voltage-gated channel subunit alpha1 A)
- Atp1b1 (ATPase Na+/K+ transporting subunit beta 1)
- Chrna4 (cholinergic receptor nicotinic alpha 4 subunit)
- Scn1b (sodium voltage-gated channel beta subunit 1)
- Oprm1 (opioid receptor, mu 1)
- Pomc (proopiomelanocortin)
- Htr1a (5-hydroxytryptamine receptor 1A)
- Atp1a3 (ATPase Na+/K+ transporting subunit alpha 3)
- Chrnb2 (cholinergic receptor nicotinic beta 2 subunit)
- Atp1b3 (ATPase Na+/K+ transporting subunit beta 3)
- Atp1a4 (ATPase Na+/K+ transporting subunit alpha 4)
- Grin2a (glutamate ionotropic receptor NMDA type subunit 2A)
- Drd1 (dopamine receptor D1)
- Adra1a (adrenoceptor alpha 1A)
- Slc6a3 (solute carrier family 6 member 3)
- Pcsk2 (proprotein convertase subtilisin/kexin type 2)
- Kcnd2 (potassium voltage-gated channel subfamily D member 2)
- Atp1a2 (ATPase Na+/K+ transporting subunit alpha 2)
- Cacna2d2 (calcium voltage-gated channel auxiliary subunit alpha2delta 2)
- Atp1a1 (ATPase Na+/K+ transporting subunit alpha 1)
- Grin1 (glutamate ionotropic receptor NMDA type subunit 1)
- Fxyd2 (FXYD domain-containing ion transport regulator 2)

Pathway: Anileridine Action Pathway
Identifier: SMP0000674
